failure of eyelid fusion
Mus musculus, Mouse Genome Informatics, Mammalian Phenotype annotations of single-gene genotypes

the upper and lower thin folds of skin and muscle that cover the exposed portion of the eye do not fuse together during development; normally fused by E17 in the mouse

Identifier: MP:0009264
Synonyms: failure of blepharon fusion; failure of eye lid fusion; failure of palpebral fusion
Parent terms: is a abnormal eyelid fusion

Genes whose perturbation gives this phenotype (21):
- Adam17 (a disintegrin and metallopeptidase domain 17): Adam17<tm1Imx>/Adam17<tm1Imx> PMID:9812885; Adam17<woe>/Adam17<woe> PMID:20194968; Adam17<tm1Imx>/Adam17<tm1Imx> PMID:11254358; 1 more
- Alx3 (aristaless-like homeobox 3): Alx3<tm1Hubr>/Alx3<tm1Hubr> PMID:20534379
- Alx4 (aristaless-like homeobox 4): Alx4<Lst-2J>/Alx4<Lst-2J> PMID:35127681
- Apaf1 (apoptotic peptidase activating factor 1): Apaf1<ytj>/Apaf1<ytj> PMID:23892366
- Axd (axial defects): Axd/Axd PMID:21262862
- Dsc1 (desmocollin 1): Dsc1<tm1Dga>/Dsc1<tm1Dga> PMID:11714727
- Egfr (epidermal growth factor receptor): Egfr<Vel>/Egfr<+> PMID:15020428
- Jun (Jun proto-oncogene, AP-1 transcription factor subunit): Jun<tm5.1(Junb)Wag>/Jun<tm5.1(Junb)Wag> PMID:11818961
- Limk2 (LIM domain kinase 2): Limk2<Gt(OST80053)Lex>/Limk2<Gt(OST80053)Lex> PMID:23071748
- Lrp6 (low density lipoprotein receptor-related protein 6): Lrp6<tm1.2Cjz>/Lrp6<tm1.2Cjz> PMID:19653321; Lrp6<tm1.2Cjz>/Lrp6<Gt(Ex187)Byg> PMID:19653321
- Luzp1 (leucine zipper protein 1): Luzp1<tm1Acch>/Luzp1<tm1Acch> PMID:18801334
- Myo10 (myosin X): Myo10<m1J>/Myo10<m1J> PMID:29229982
- Nectin1 (nectin cell adhesion molecule 1): Nectin1<tm1Ytk>/Nectin1<tm1Ytk> PMID:15728677
- Nfib (nuclear factor I/B): Nfib<tm1Hsch>/Nfib<tm1Hsch> PMID:11850179
- Osr2 (odd-skipped related 2): Osr2<tm1Jian>/Osr2<tm1Jian> PMID:19389375
- Porcn (porcupine O-acyltransferase): Porcn<tm1.1Lcm>/Porcn<tm1.2Lcm> PMID:25451153; Porcn<tm1.2Lcm>/Porcn<tm1.2Lcm> PMID:25451153
- Ppp1r13l (protein phosphatase 1, regulatory subunit 13 like): Ppp1r13l<woe2>/Ppp1r13l<woe2> PMID:22928477
- Sec24b (SEC24 homolog B, COPII coat complex component): Sec24b<Y613X>/Sec24b<Y613X> PMID:19966784
- Tcf7l1 (transcription factor 7 like 1 (T cell specific, HMG box)): Tcf7l1<tm1.1Bjme>/Tcf7l1<tm1.1Bjme> PMID:22573616
- Tgfa (transforming growth factor alpha): Tgfa<wa1>/Tgfa<wa1> PMID:13358719
- Vangl2 (VANGL planar cell polarity 2): Vangl2<Lp>/Vangl2<ska17> PMID:21404367; Vangl2<M1Yzcm>/Vangl2<+> PMID:23359061
